# transcriptional repressor complex

Organism: Homo sapiens
Source: Harmonizome dataset COMPARTMENTS Curated Protein Localization Evidence Scores
Set type: cellular component
Association: protein-cellular component associations by integrating evidence from manual literature curation
Measurement: association by literature curation

A protein complex that possesses activity that prevents or downregulates transcription. (Gene Ontology, GO_0017053)

Genes (63):
HDAC3 MTA2 TBL1XR1 DEPDC1 TBL1X ZBTB16 CORO2A MIER1 NCOR1 RBBP4 RBBP7 CHD4 RCOR1 GFI1 HDAC2 JAZF1 INSM1 PHF12 ZNF224 GPS2 RLIM ZNF350 CCND1 REST HDAC1
GATAD2A MBD3 NCOR2 CTBP1 RBBP8 GATA1 HEY2 ARID4A ELANE AKIRIN2 HDAC4 TFAP4 CSNK2A1 ZFPM1 CHD3 CHD5 PRDM16 SPEN HDGF SMARCE1 CTBP2 SKI CBX5 SALL1 LIN9
GLI3 SIN3A C1D LIN37 DDX20 ETV3 TBX15 SP3 CDX2 LIN52 JUN MTA1 YWHAB
